Set: Immune infiltration in pancreatic cancer
Species: Homo sapiens
Database: Harmonizome dataset WikiPathways Pathways 2024
Link: https://www.wikipathways.org/pathways/WP5285.html
Set type: pathway
Association: protein-pathway associations from curated pathways
Measurement: association by literature curation

Genes (39):
- IL17F (interleukin 17F)
- TNF (tumor necrosis factor)
- VEGFA (vascular endothelial growth factor A)
- VEGFC (vascular endothelial growth factor C)
- IL1B (interleukin 1 beta)
- CXCL8 (C-X-C motif chemokine ligand 8)
- MMP9 (matrix metallopeptidase 9)
- CXCL1 (C-X-C motif chemokine ligand 1)
- CXCL5 (C-X-C motif chemokine ligand 5)
- IL2 (interleukin 2)
- IL12A (interleukin 12A)
- CCL20 (C-C motif chemokine ligand 20)
- LGALS3 (galectin 3)
- CXCL12 (C-X-C motif chemokine ligand 12)
- CCL2 (C-C motif chemokine ligand 2)
- IL10 (interleukin 10)
- IL5 (interleukin 5)
- TGFB2 (transforming growth factor beta 2)
- CCL5 (C-C motif chemokine ligand 5)
- IL13 (interleukin 13)
- IL17A (interleukin 17A)
- TGFB1 (transforming growth factor beta 1)
- IL6 (interleukin 6)
- LGALS9 (galectin 9)
- IFNG (interferon gamma)
- LGALS1 (galectin 1)
- IL23A (interleukin 23 subunit alpha)
- CSF2 (colony stimulating factor 2)
- REG4 (regenerating family member 4)
- TGFB3 (transforming growth factor beta 3)
- VEGFB (vascular endothelial growth factor B)
- IL17C (interleukin 17C)
- CCL28 (C-C motif chemokine ligand 28)
- IL4 (interleukin 4)
- IL17D (interleukin 17D)
- IL12B (interleukin 12B)
- VEGFD (vascular endothelial growth factor D)
- IL25 (interleukin 25)
- IL17B (interleukin 17B)
